# GOBP_T_CELL_ACTIVATION_INVOLVED_IN_IMMUNE_RESPONSE

Organism: Mus musculus
Source: MSigDB 2026.2.Mm, GO biological process

T cell activation involved in immune response

Members (141):
Rc3h2 Il18r1 Rc3h1 Relb Jak2 Malt1 Il4 Rps6 Ifna4 Socs5 Stat4 Prkcz Ifna9 Il12b Il18 Ccr7 Ifne Otud5 Stxbp2 Rorc Il12rb1 Zbtb7b Rora Loxl3 Ascl2
Icam1 Irf1 Anxa1 Fcer1g Il4ra H2-DMb2 Batf Rara F2rl1 Nlrp3 Irf4 Ifna2 Bcl6 Mir326 Sema6d Psen1 Cdr2 Cd74 Men1 Ifna1 Ifna15 Ripk2 Tmem98 Ifnab Plxna1
Sema4a Havcr2 Ifna13 Ep300 Entpd7 Nfkbid Ifna6 Hmgb1 Tsc1 Stat3 Slamf6 Zfp35 Mdk Clec4d Il6 Mtor Cd69 Jak3 Ifna7 Kmt2a Mir301 Il12rb2 Gata3 Spn Slc11a1
Psen2 Stat5a Snap23 Ly9 Cracr2a Ifna16 Clec4e Il23a Nfkbiz Brd2 Pf4 Ceacam1 Stx11 Il27 Gm13275 Il10 Eif2ak4 Tbx21 Itgal Zc3h12a Ifna11 Tnfsf4 Trem2 Ifnk Ifna5
Tnfsf18 Hlx Rab27a Gm13271 H2-M3 Smad7 Foxp3 Gm13283 Lcp1 Slfn2 Ccl19 Ifna12 Lef1 Tyrobp Ifnb1 Brd4 Stat6 Ifna14 Trp53 Ifng Lgals1 Il12a Tgfb1 Bcl3 Nckap1l
Gadd45g Eomes H2-DMb1 Il2 Opa1 Apbb1ip Il6ra Fgl2 Myb Cd46 Gm13276 Pck1 Ccr2 Cd81 Lgals3 Vamp8

Exact source: GO:0002286
